UBA6
Homo sapiens, miEAA, NPInter mature

microRNAs (76):
- hsa-miR-1200
- hsa-miR-1224-3p
- hsa-miR-1228-3p
- hsa-miR-1252-5p
- hsa-miR-125b-5p
- hsa-miR-1260a
- hsa-miR-1260b
- hsa-miR-128-3p
- hsa-miR-130a-3p
- hsa-miR-143-3p
- hsa-miR-146a-3p
- hsa-miR-148a-3p
- hsa-miR-148b-3p
- hsa-miR-152-3p
- hsa-miR-183-3p
- hsa-miR-186-3p
- hsa-miR-190a-5p
- hsa-miR-190b-5p
- hsa-miR-196b-3p
- hsa-miR-1976
- hsa-miR-200c-3p
- hsa-miR-204-5p
- hsa-miR-211-5p
- hsa-miR-23a-3p
- hsa-miR-23b-3p
- hsa-miR-26b-3p
- hsa-miR-29a-3p
- hsa-miR-302a-3p
- hsa-miR-31-5p
- hsa-miR-3145-3p
- hsa-miR-3148
- hsa-miR-3163
- hsa-miR-3182
- hsa-miR-323a-3p
- hsa-miR-33a-3p
- hsa-miR-34b-3p
- hsa-miR-374a-3p
- hsa-miR-374b-3p
- hsa-miR-4254
- hsa-miR-4279
- hsa-miR-4282
- hsa-miR-4287
- hsa-miR-4311
- hsa-miR-4314
- hsa-miR-4327
- hsa-miR-449c-3p
- hsa-miR-450b-3p
- hsa-miR-452-3p
- hsa-miR-494-3p
- hsa-miR-497-3p
- hsa-miR-505-3p
- hsa-miR-507
- hsa-miR-513a-3p
- hsa-miR-515-3p
- hsa-miR-520d-3p
- hsa-miR-524-3p
- hsa-miR-532-3p
- hsa-miR-539-5p
- hsa-miR-548a-5p
- hsa-miR-548b-3p
- hsa-miR-548c-3p
- hsa-miR-548d-3p
- hsa-miR-548h-5p
- hsa-miR-548i
- hsa-miR-548j-5p
- hsa-miR-548n
- hsa-miR-548w
- hsa-miR-556-3p
- hsa-miR-557
- hsa-miR-559
- hsa-miR-570-3p
- hsa-miR-582-3p
- hsa-miR-606
- hsa-miR-615-3p
- hsa-miR-618
- hsa-miR-664a-3p
